# PMC2768459-6605275x5.xls-Hoja1-Supplementary Table S2 Differentially Expressed Genes Within The ESR1-negative BRCA1 Tumors ESR1

Organism: Homo sapiens
Source: Enrichr library Rummagene transcription factors
Set type: gene sets mined from supplementary tables of open-access papers
Resource: https://rummagene.com/

Genes (680):
ABCC2 ABCC4 ABHD12B ACO1 ACP5 ACSS2 ACTA1 ACTR8 ACVR2B ADAM10 ADGRV1 ADH4 ADORA1 AGO1 AGT AHR AIF1 AKAP9 AKR1B1 AKT1 ALDH2 ALDH3A1 ALDOA ALG2 ALOX5AP
AMOTL1 ANP32B AP2B1 APOH ARAP2 ARHGAP25 ARIH1 ARL2BP ARL4D ARL8B ASGR2 ASPN ATG9B ATP6AP1 ATXN7L1 AURKA BACH1 BAG4 BCL11A BCL7B BFAR BLK BLMH BMERB1 BMP2
BMP4 BMX BNIP3L BTAF1 C1QB C1QC C1S C3AR1 CAPG CAPN12 CAPN3 CBL CBX3 CCL18 CCL3 CCL3L1 CCL3L3 CCL4 CCL4L1 CCL4L2 CCNE2 CCNF CCNG1 CCNQ CCR5
CCR7 CCR9 CCT7 CD2 CD24 CD34 CD37 CD44 CD48 CD53 CD55 CD74 CD81 CD83 CD86 CD93 CDC14B CDC14C CDC25C CDC42SE1 CDH11 CDH3 CDH5 CDS1 CEBPA
CELF2 CENPL CERS4 CFL1 CHD1 CHKA CIAO1 CLEC14A CLIP1 CLMN CMTM7 CNKSR1 CNTNAP1 COL11A1 COL17A1 COL1A1 COL4A2 COL4A6 COL5A2 COL6A3 COX15 CRISPLD2 CRKL CRNKL1 CRYAB
CRYBG2 CSE1L CSF1R CSF2RB CSK CTH CTHRC1 CTNND1 CTSH CTSS CX3CL1 CXCL10 CXCL9 CXCR5 CYLD CYP11B1 CYP11B2 CYP51A1 CYP7B1 CYSTM1 CYTH4 CYYR1 DAB2 DAPK3 DCAF8
DDB2 DDX39A DDX3Y DDX41 DDX51 DDX56 DIO3 DLGAP1 DMRT2 DNA2 DNAI4 DNAJC16 DNTT DSC2 DSC3 DSEL DTYMK DUSP10 DUSP14 DUSP3 DUSP4 DUSP9 ECI2 EEF1E1 EEF2
EFEMP1 EFNA1 EGR2 EIF2AK2 EIF3E EIF3I EIF4B EIF4EBP2 ELP5 EML4 EMP3 ENO1 ENO2 ENTPD1 ENTR1 ENTREP3 EPCAM EPHA3 EPHB2 ERCC1 ERCC8 ERGIC1 ERRFI1 ETFA ETFB
ETV6 EVI2A EXOC7 EZH1 F8 F8A1 F8A2 F8A3 FABP1 FABP4 FABP5 FABP5P3 FARSA FAS FAT2 FBXO34 FCGR1A FCGR1BP FCGR2A FCGR2B FCGR2C FCGR3A FCGR3B FCN1 FCN2
FGB FGF4 FGL2 FHL5 FKBP8 FMNL1 FMOD FOLH1 FOLH1B FOXJ3 FOXO1 FST FTSJ1 FUBP1 FXYD1 GABARAP GALE GAS7 GATA1 GATA2 GBE1 GBP1 GBP2 GBP3 GCA
GDA GDF5 GIMAP6 GJA4 GLDC GLE1 GLG1 GLUD1 GLUD2 GMNN GNAS GPD2 GPNMB GPX2 GREM1 GSN GSR GSTM1 GSTM5 GTF2A2 GUCY1A1 GUK1 GYPA GYPB GYPE
H1-2 HBA1 HBA2 HDHD3 HEMGN HERC2 HERC4 HHEX HIF1A HIGD1A HLA-DMB HLA-DOA HLA-DQA1 HLA-DQA2 HLA-DQB1 HLA-DQB2 HLA-DRB1 HLA-DRB3 HLA-DRB4 HLA-DRB5 HMBS HMGN1 HMMR HP HPR
HS3ST1 HSPA9 HSPB2 HSPG2 IFI30 IFNGR1 IFNGR2 IGF2BP1 IL18R1 IL1R1 IL2RB IL6ST IMPDH2 INHBB INPPL1 INSIG1 IPCEF1 IPO5 IPO8 IRF8 ITGA3 ITGA4 ITGB1BP2 ITGB2 ITGB6
ITIH3 ITSN1 JUNB KAT5 KCNE3 KCNK6 KDM4A KIAA0408 KRT1 KRT10 KRT5 LAMA2 LAMC1 LAMP3 LATS2 LDHA LDLRAD4 LEF1 LFNG LGALSL LHFPL2 LHX3 LIMK2 LMO4 LRPAP1
LRRC27 LTBP2 LTF LYN MAFB MAGEA1 MAGEA10 MAGEA11 MAGEA12 MAGEA2 MAGEA2B MAGEA3 MAGEA4 MAGEA6 MAGEA8 MAGEA9 MAGEA9B MAGEB1 MAGEB2 MAGEB4 MAGEC2 MAGEH1 MAML2 MAN1A1 MAP2K1
MAP2K6 MAP3K1 MARCKSL1 MCCC1 MED23 MED27 MEF2A MEIS2 MFAP1 MFGE8 MICA MICB MIDEAS MITF MKNK1 MLANA MMP27 MMP7 MMP8 MMP9 MNAT1 MRPL16 MRPL28 MRPS27 MS4A6A
MS4A6E MSH5 MST1R MTCP1 MUL1 MYADM MYRF NEDD4L NEDD8 NELFE NFKBIA NFKBIB NFKBIE NFYC NINJ1 NME3 NMI NOC3L NPPB NR6A1 NRCAM NSF NSMAF NSUN3 NUAK1
OAS2 OCA2 OCRL ODF2L OGDH OPTN OTC PABIR2 PAH PANK1 PAPOLG PARM1 PARP9 PBXIP1 PCDH17 PCK1 PCSK9 PDCD6IP PDE2A PECAM1 PEG10 PFKM PGD PGK1 PHB1
PIK3CA PIM1 PJA2 PKLR PKM PKN3 PLA2G7 PLAGL2 PLCXD1 PLD1 PLEK PLEKHG1 PLVAP PNN POLA2 POLDIP2 POLE POLG2 POLR1D POLR2C POU3F2 PPARD PPFIA1 PPP1R15B PPP2R2A
PPP2R3C PRDM2 PRF1 PRKACA PRKAG2 PRKCA PRKCH PRKCI PROM1 PRPS1 PRR5 PRRC2C PRSS23 PSMA2 PSMD7 PTP4A1 PTP4A3 PTPRN2 PUM1 QTMAN RAB14 RAB27A RAB2A RAB3B RAB6A
RAB6C RAB6D RAB8A RABAC1 RABGAP1 RABGAP1L RAD17 RAD51C RAP1A RAP2B RASAL1 RASGRP2 RASSF1 RASSF2 RBM39 RBP4 RELB RFC2 RFC5 RGS1 RHAG RHOBTB1 RHOT1 RNF111 RNF149
RNF19B RPA2 RPA3 RPL23A RPL37 RPS16 RPS19 RREB1 RRM1 RRM2 RSAD2 RSPRY1 SACS SAMD4B SCG3 SCGB2A1 SCGB2A2 SCHIP1 SDCBP SELENON SEMA3A SERINC3 SERPINA1 SERPINA5 SERPINA6
SERPINB2 SERPINC1 SESN1 SF3A3 SFTPA1 SFTPA2 SFTPD SGK1 SHC3 SIRPA SLC13A1 SLC15A3 SLC16A6 SLC19A2 SLC1A4 SLC25A1 SLC39A9 SMARCA4 SNRPB SOCS3 SOD2 SP3 SPATA9 SPRY3 SPSB1
SPTSSB SS18 SSBP2 SST SSX1 SSX2 SSX2B SSX3 SSX4 SSX4B SSX5 SSX6P SSX7 SSX8P SSX9P ST14 STXBP1 STXBP5 SUPT5H SYK SYNE1 TAF5L TANK TBC1D8 TBL1XR1
TC2N TCERG1 TEF TFAP2C TFAP4 TFCP2 TFF1 TFPI TGFBI TGM2 THBD TIAM2 TINF2 TKFC TLDC2 TMED2 TMEM132A TMEM176B TMEM255A TMEM97 TMSB4X TNC TNFRSF10A TNFRSF10B TNFRSF10C
TNFRSF10D TNFRSF21 TNFSF8 TOB2 TOM1L1 TOP3B TOX TP53I11 TPD52 TRA TRAC TRAF6 TRIM26 TRIM69 TRNAU1AP TSPAN13 TSPYL5 TTF2 TUBB2B TUBB3 TUBG1 TWF2 TXNRD1 TYROBP TYRP1
UBD UBL3 UBR7 UFC1 UGT1A6 UQCR10 USF2 USP12 VAMP3 VCAN VDR VEGFD VKORC1 VLDLR VWF WAC WAPL WDR72 WNT2B YWHAH ZDHHC13 ZEB1 ZFYVE16 ZIC3 ZNF25
ZNF263 ZNF358 ZNF532 ZNHIT3 ZXDC

Study: PMC2768459
